Set: eng
Species: Homo sapiens
Database: Harmonizome dataset GeneRIF Biological Term Annotations
Description: endoglin. This gene encodes a homodimeric transmembrane protein which is a major glycoprotein of the vascular endothelium. This protein is a component of the transforming growth factor beta receptor complex and it binds to the beta1 and beta3 peptides with high affinity. Mutations in this gene cause hereditary hemorrhagic telangiectasia, also known as Osler-Rendu-Weber syndrome 1, an autosomal dominant multisystemic vascular dysplasia. This gene may also be involved in preeclampsia and several types of cancer. Alternatively spliced transcript variants encoding different isoforms have been found for this gene. [provided by RefSeq, May 2013] (NCBI Entrez Gene Database, 2022)
Set type: biological term
Association: gene-biological term associations from literature-supported statements describing functions of genes
Measurement: association by literature curation

Genes (6):
- ACVRL1 (activin A receptor like type 1)
- ENG (endoglin)
- FLT1 (fms related receptor tyrosine kinase 1)
- MIR370 (microRNA 370)
- NR1H3 (nuclear receptor subfamily 1 group H member 3)
- VEGFA (vascular endothelial growth factor A)
